Organism: Gallus gallus
Source: Gene Ontology annotations
Aspect: biological process
Evidence codes: IEA electronic annotation

Genes annotated directly (2):
- CNTNAP1 (contactin associated protein 1): involved in, IEA
- WHRN (whirlin): involved in, IEA

GO term: paranodal junction maintenance
The maintenance of a paranodal junction, a highly specialized cell-cell junction found in vertebrates, which forms between a neuron and a glial cell, and has structural similarity to Drosophila septate junctions. A paranodal junction flanks the node of Ranvier in myelinated nerve, electrically isolates the myelinated from unmyelinated nerve segments, and physically separates the voltage-gated sodium channels at the node from the cluster of potassium channels underneath the myelin sheath.
Identifier: GO:1990227
Synonyms: axoglial septate junction maintenance; paranodal axoglial junction maintenance; paranodal septate maintenance
Parent terms: is a cell-cell junction maintenance
